Organism: Danio rerio
Source: Alliance of Genome Resources curated wild-type expression
Aspect: zebrafish anatomy

Genes expressed here (84):
- atp1a1a.1 (ATPase Na+/K+ transporting subunit alpha 1a, tandem duplicate 1): (Segmentation:26+ somites, RNA in situ); (Pharyngula:Prim-15, RNA in situ); 6 more
- atp6ap1b (ATPase H+ transporting accessory protein 1b): (Larval:Day 5, RNA in situ); (Pharyngula:Prim-5, RNA in situ) PMID:26254189; 8 more
- lrmda (leucine rich melanocyte differentiation associated): (Segmentation:14-19 somites, RNA in situ)
- rnf128a (ring finger protein 128a): (Pharyngula:Prim-25, RNA in situ); (Segmentation:14-19 somites, RNA in situ); 6 more
- churc1 (churchill domain containing 1): (Segmentation:10-13 somites, RNA in situ) PMID:17521969
- rsad2 (radical S-adenosyl methionine domain containing 2): (Larval:Day 5, RNA in situ) PMID:36309322
- abca12 (ATP binding cassette subfamily A member 12): (Pharyngula:Prim-15, RNA in situ); (Segmentation:26+ somites, RNA in situ); 4 more
- atp6v1g1 (ATPase H+ transporting V1 subunit G1): (Segmentation:26+ somites, RNA in situ); (Hatching:Long-pec, RNA in situ); 6 more
- dmrt2a (doublesex and mab-3 related transcription factor 2a): (Segmentation:14-19 somites, RNA in situ); (Pharyngula:Prim-15, RNA in situ); 6 more
- si:dkey-222f8.3 (si:dkey-222f8.3): (Segmentation:26+ somites, RNA in situ); (Segmentation:20-25 somites, RNA in situ); 3 more
- anxa11a (annexin A11a): (Segmentation:26+ somites, RNA in situ); (Pharyngula:Prim-5, RNA in situ); 1 more
- ppargc1a (peroxisome proliferator-activated receptor gamma, coactivator 1 alpha): (Pharyngula:Prim-5, RNA in situ) PMID:17997606; (Segmentation:14-19 somites, RNA in situ); 1 more
- ppdpfb (pancreatic progenitor cell differentiation and proliferation factor b): (Pharyngula:Prim-15, RNA in situ); (Pharyngula:Prim-5, RNA in situ); 3 more
- rhcgb (Rh family C glycoprotein b): (Larval:Day 5, RNA in situ)
- kcnj1a.1 (potassium inwardly rectifying channel subfamily J member 1a, tandem duplicate 1): (Pharyngula:Prim-15, RNA in situ); (Pharyngula:Prim-25, RNA in situ); 5 more
- atp6v1f (ATPase H+ transporting V1 subunit F): (Segmentation:20-25 somites, RNA in situ); (Segmentation:26+ somites, RNA in situ); 1 more
- shbg (sex hormone-binding globulin): (Segmentation:26+ somites, RNA in situ); (Segmentation:20-25 somites, RNA in situ); 1 more
- tsc22d1 (TSC22 domain family, member 1): (Pharyngula:Prim-15, RNA in situ); (Pharyngula:Prim-25, RNA in situ)
- im:7142877 (im:7142877): (Segmentation:20-25 somites, RNA in situ); (Pharyngula:Prim-5, RNA in situ); 1 more
- sri (sorcin): (Pharyngula:Prim-5, RNA in situ); (Segmentation:20-25 somites, RNA in situ); 1 more
- hsp90b1 (heat shock protein 90 beta family member 1): (Segmentation:20-25 somites, RNA in situ); (Segmentation:26+ somites, RNA in situ); 1 more
- atp6v1b2a (ATPase H+ transporting V1 subunit B2a): (Hatching:Long-pec, RNA in situ); (Segmentation:26+ somites, RNA in situ); 6 more
- hepacam2 (HEPACAM family member 2): (Segmentation:14-19 somites, RNA in situ); (Segmentation:26+ somites, RNA in situ); 4 more
- hddc3 (HD domain containing 3): (Segmentation:26+ somites, RNA in situ); (Pharyngula:Prim-5, RNA in situ); 5 more
- agr2 (anterior gradient 2): (Pharyngula:Prim-15, RNA in situ); (Larval:Day 5, RNA in situ) PMID:17175205; 12 more
- tdh (L-threonine dehydrogenase): (Pharyngula:Prim-25, RNA in situ); (Pharyngula:Prim-5, RNA in situ); 3 more
- glulb (glutamate-ammonia ligase (glutamine synthase) b): (Pharyngula:Prim-5, RNA in situ)
- tmem161b (transmembrane protein 161B): (Segmentation:26+ somites, RNA in situ); (Segmentation:20-25 somites, RNA in situ); 1 more
- esrra (estrogen related receptor alpha): (Pharyngula:Prim-5, RNA in situ); (Pharyngula:Prim-5, RNA in situ) PMID:17997606; 6 more
- wu:fc23b05 (wu:fc23b05): (Pharyngula:Prim-5, RNA in situ); (Hatching:Long-pec, RNA in situ); 2 more
- atp6v0d1 (ATPase H+ transporting V0 subunit d1): (Segmentation:20-25 somites, RNA in situ); (Segmentation:26+ somites, RNA in situ); 3 more
- sox4a (SRY-box transcription factor 4a): (Segmentation:14-19 somites, RNA in situ)
- malb (mal, T cell differentiation protein (MAL blood group) b): (Segmentation:26+ somites, RNA in situ); (Pharyngula:Prim-5, RNA in situ); 1 more
- malat1: (Pharyngula:Prim-5, RNA in situ) PMID:22196729; (Larval:Protruding-mouth, RNA in situ) PMID:22196729
- soul2 (heme-binding protein soul2): (Pharyngula:Prim-15, RNA in situ); (Pharyngula:Prim-25, RNA in situ); 3 more
- abca5 (ATP binding cassette subfamily A member 5): (Pharyngula:Prim-15, RNA in situ); (Pharyngula:Prim-5, RNA in situ); 4 more
- hmgn3 (high mobility group nucleosomal binding domain 3): (Segmentation:14-19 somites, RNA in situ)
- cyp3c1 (cytochrome P450, family 3, subfamily c, polypeptide 1): (Pharyngula:High-pec, RNA in situ); (Segmentation:26+ somites, RNA in situ); 6 more
- cldn3c (claudin 3c): (Pharyngula:Prim-5, RNA in situ); (Segmentation:20-25 somites, RNA in situ); 4 more
- pvalb8 (parvalbumin 8): (Pharyngula:Prim-25, RNA in situ); (Hatching:Long-pec, RNA in situ); 6 more
- hspa5 (heat shock protein family A (Hsp70) member 5): (Pharyngula:High-pec, RNA in situ); (Pharyngula:Prim-25, RNA in situ); 5 more
- foxi3a (forkhead box I3a): (Segmentation:26+ somites, RNA in situ); (Pharyngula:Prim-5, RNA in situ); 5 more
- fthl27 (ferritin, heavy polypeptide-like 27): (Pharyngula:Prim-25, RNA in situ); (Pharyngula:Prim-5, RNA in situ); 4 more
- cabp1a (calcium binding protein 1a): (Segmentation:26+ somites, RNA in situ); (Segmentation:20-25 somites, RNA in situ); 1 more
- kif15 (kinesin family member 15): (Segmentation:26+ somites, RNA in situ); (Segmentation:20-25 somites, RNA in situ); 1 more
- trpm7 (transient receptor potential cation channel, subfamily M, member 7): (Segmentation:26+ somites, RNA in situ); (Segmentation:20-25 somites, RNA in situ); 1 more
- atp6v1d (ATPase H+ transporting V1 subunit D): (Pharyngula:Prim-25, RNA in situ); (Pharyngula:Prim-5, RNA in situ); 3 more
- etv5a (ETS variant transcription factor 5a): (Pharyngula:Prim-5, RNA in situ); (Segmentation:14-19 somites, RNA in situ); 4 more
- st3gal3a (ST3 beta-galactoside alpha-2,3-sialyltransferase 3a): (Pharyngula:Prim-5, RNA in situ) PMID:25534026
- atp6v1aa (ATPase H+ transporting V1 subunit Aa): (Pharyngula:Prim-15, RNA in situ); (Hatching:Long-pec, RNA in situ); 7 more
- atp6ap2 (ATPase H+ transporting accessory protein 2): (Pharyngula:Prim-25, RNA in situ); (Pharyngula:Prim-5, RNA in situ); 5 more
- sb:cb429 (sb:cb429): (Pharyngula:High-pec, RNA in situ); (Hatching:Long-pec, RNA in situ)
- arg2 (arginase 2): (Segmentation:14-19 somites, RNA in situ); (Segmentation:20-25 somites, RNA in situ); 6 more
- ndrg1a (N-myc downstream regulated 1a): (Pharyngula:Prim-15, RNA in situ); (Pharyngula:Prim-5, RNA in situ); 5 more
- atp6v0ca (ATPase H+ transporting V0 subunit ca): (Segmentation:20-25 somites, RNA in situ); (Segmentation:14-19 somites, RNA in situ); 6 more
- prox1a (prospero homeobox 1a): (Pharyngula:Prim-15, RNA in situ); (Segmentation:20-25 somites, RNA in situ); 3 more
- atp1a1a.4 (ATPase Na+/K+ transporting subunit alpha 1a, tandem duplicate 4): (Segmentation:26+ somites, RNA in situ); (Larval:Day 5, RNA in situ); 7 more
- esrrd (estrogen-related receptor delta): (Pharyngula:Prim-25, RNA in situ); (Segmentation:20-25 somites, RNA in situ); 6 more
- im:7138446 (im:7138446): (Segmentation:26+ somites, RNA in situ); (Pharyngula:Prim-15, RNA in situ); 3 more
- rab11al (RAB11a, member RAS oncogene family, like): (Segmentation:20-25 somites, RNA in situ); (Pharyngula:Prim-5, RNA in situ); 1 more
- dlc (deltaC): (Segmentation:14-19 somites, RNA in situ)
- sox4b (SRY-box transcription factor 4b): (Segmentation:14-19 somites, RNA in situ)
- atp1a1a.2 (ATPase Na+/K+ transporting subunit alpha 1a, tandem duplicate 2): (Segmentation:20-25 somites, RNA in situ); (Segmentation:26+ somites, RNA in situ); 6 more
- ca2 (carbonic anhydrase 2): (Segmentation:20-25 somites, RNA in situ); (Hatching:Long-pec, RNA in situ); 6 more
- atp6v1h (ATPase H+ transporting V1 subunit H): (Pharyngula:Prim-5, RNA in situ); (Pharyngula:Prim-15, RNA in situ); 3 more
- mid1ip1b (MID1 interacting protein 1b): (Pharyngula:Prim-5, RNA in situ); (Segmentation:20-25 somites, RNA in situ); 1 more
- cyp1a (cytochrome P450, family 1, subfamily A): (Hatching:Long-pec, RNA in situ) PMID:12151636; (Larval:Day 5, RNA in situ) PMID:12151636
- atp6v1c1b (ATPase H+ transporting V1 subunit C1b): (Segmentation:20-25 somites, RNA in situ); (Pharyngula:Prim-5, RNA in situ); 5 more
- si:dkey-204f11.66p (si:dkey-204f11.66, pseudogene): (Segmentation:14-19 somites, RNA in situ)
- mdh1aa (malate dehydrogenase 1Aa, NAD (soluble)): (Pharyngula:Prim-25, RNA in situ); (Pharyngula:Prim-15, RNA in situ)
- rgs4 (regulator of G protein signaling 4): (Pharyngula:Prim-15, RNA in situ); (Segmentation:20-25 somites, RNA in situ); 5 more
- dusp2 (dual specificity phosphatase 2): (Hatching:Long-pec, RNA in situ); (Pharyngula:Prim-5, RNA in situ); 5 more
- kitb (KIT proto-oncogene, receptor tyrosine kinase b): (Segmentation:14-19 somites, RNA in situ)
- atp1a1a.5 (ATPase Na+/K+ transporting subunit alpha 1a, tandem duplicate 5): (Pharyngula:High-pec, RNA in situ); (Hatching:Long-pec, RNA in situ); 4 more
- clcn2c (chloride voltage-gated channel 2c): (Hatching:Long-pec, RNA in situ); (Pharyngula:Prim-15, RNA in situ); 5 more
- mafbb (v-maf avian musculoaponeurotic fibrosarcoma oncogene homolog Bb): (Segmentation:14-19 somites, RNA in situ); (Pharyngula:Prim-15, RNA in situ); 7 more
- aqp7 (aquaporin 7): (Hatching:Long-pec, RNA in situ); (Pharyngula:High-pec, RNA in situ)
- lrpprc (leucine-rich pentatricopeptide repeat containing): (Pharyngula:Prim-25, RNA in situ); (Pharyngula:Prim-5, RNA in situ); 3 more
- kita (KIT proto-oncogene, receptor tyrosine kinase a): (Pharyngula:Prim-5, RNA in situ); (Segmentation:26+ somites, RNA in situ); 4 more
- uap1l1 (UDP-N-acetylglucosamine pyrophosphorylase 1 like 1): (Segmentation:26+ somites, RNA in situ); (Segmentation:20-25 somites, RNA in situ); 1 more
- st6gal2b (ST6 beta-galactosamide alpha-2,6-sialyltranferase 2b): (Pharyngula:Prim-5, RNA in situ) PMID:20855889
- tpst1 (tyrosylprotein sulfotransferase 1): (Pharyngula:Prim-25, RNA in situ); (Pharyngula:Prim-15, RNA in situ); 3 more
- atp1b1b (ATPase Na+/K+ transporting subunit beta 1b): (Pharyngula:High-pec, RNA in situ); (Pharyngula:Prim-15, RNA in situ); 6 more
- wu:fc57f07 (wu:fc57f07): (Larval:Protruding-mouth, RNA in situ)

Further genes annotated to more specific terms (1):
- insl5a (insulin like 5a)

Structure: mucus secreting cell
Identifier: ZFA:0009159
Synonyms: mucous cell
Parent terms: is a cell; part of integument; part of immune system
Child terms with annotated genes: goblet cell (2)
